Set: drd2
Organism: Homo sapiens
Source: Harmonizome dataset GeneRIF Biological Term Annotations
Set type: biological term
Association: gene-biological term associations from literature-supported statements describing functions of genes
Measurement: association by literature curation
dopamine receptor D2. This gene encodes the D2 subtype of the dopamine receptor. This G-protein coupled receptor inhibits adenylyl cyclase activity. A missense mutation in this gene causes myoclonus dystonia; other mutations have been associated with schizophrenia. Alternative splicing of this gene results in two transcript variants encoding different isoforms. A third variant has been described, but it has not been determined whether this form is normal or due to aberrant splicing. [provided by RefSeq, Jul 2008] (NCBI Entrez Gene Database, 1813)

Genes (49):
- ABCB1 (ATP binding cassette subfamily B member 1)
- ADGRL3 (adhesion G protein-coupled receptor L3)
- ADH1B (alcohol dehydrogenase 1B (class I), beta polypeptide)
- ADORA2A (adenosine A2a receptor)
- AKT1 (AKT serine/threonine kinase 1)
- ALDH2 (aldehyde dehydrogenase 2 family member)
- ANKK1 (ankyrin repeat and kinase domain containing 1)
- BDNF (brain derived neurotrophic factor)
- CC2D1A (coiled-coil and C2 domain containing 1A)
- CDKN1A (cyclin dependent kinase inhibitor 1A)
- CHRNA4 (cholinergic receptor nicotinic alpha 4 subunit)
- CHRNA5 (cholinergic receptor nicotinic alpha 5 subunit)
- COMT (catechol-O-methyltransferase)
- CYP2D6 (cytochrome P450 family 2 subfamily D member 6 (gene/pseudogene))
- DBH (dopamine beta-hydroxylase)
- DDC (dopa decarboxylase)
- DORIP1 (dopamine receptor interacting protein 1)
- DRD1 (dopamine receptor D1)
- DRD2 (dopamine receptor D2)
- DRD3 (dopamine receptor D3)
- DRD4 (dopamine receptor D4)
- DTNBP1 (dystrobrevin binding protein 1)
- EGFR (epidermal growth factor receptor)
- GABRA6 (gamma-aminobutyric acid type A receptor subunit alpha6)
- GABRB2 (gamma-aminobutyric acid type A receptor subunit beta2)
- GPRASP1 (G protein-coupled receptor associated sorting protein 1)
- GRK2 (G protein-coupled receptor kinase 2)
- HTR2A (5-hydroxytryptamine receptor 2A)
- HTR2C (5-hydroxytryptamine receptor 2C)
- INS (insulin)
- LEPR (leptin receptor)
- MAOA (monoamine oxidase A)
- MAOB (monoamine oxidase B)
- MIR326 (microRNA 326)
- MLLT3 (MLLT3 super elongation complex subunit)
- NCAM1 (neural cell adhesion molecule 1)
- OGG1 (8-oxoguanine DNA glycosylase)
- OPRM1 (opioid receptor mu 1)
- OXTR (oxytocin receptor)
- PPP1R1B (protein phosphatase 1 regulatory inhibitor subunit 1B)
- PRSS16 (serine protease 16)
- RACK1 (receptor for activated C kinase 1)
- SGCE (sarcoglycan epsilon)
- SLC6A3 (solute carrier family 6 member 3)
- SLC6A4 (solute carrier family 6 member 4)
- TTC12 (tetratricopeptide repeat domain 12)
- VEGFA (vascular endothelial growth factor A)
- XRCC1 (X-ray repair cross complementing 1)
- ZNF804A (zinc finger protein 804A)
